GO term: 'de novo' NAD+ biosynthetic process from L-tryptophan
Species: Rattus norvegicus
Database: Gene Ontology annotations
Description: The chemical reactions and pathways resulting in the formation of nicotinamide adenine dinucleotide (NAD+), beginning with the catabolism of L-tryptophan into the precursor quinolinate. NAD+ is a coenzyme that interconverts with its reduced form, NADH, in many redox and catabolic reactions.
Identifier: GO:0034354
Synonyms: 'de novo' NAD biosynthetic process from L-tryptophan
Parent terms: is a aromatic amino acid metabolic process; is a NAD+ biosynthetic process; is a indole-containing compound metabolic process; is a proteinogenic amino acid metabolic process
Aspect: biological process
Evidence codes: IBA biological aspect of ancestor; IEA electronic annotation; ISO sequence orthology; ISS sequence or structural similarity

Genes annotated directly (9):
- Afmid (arylformamidase): involved in, IEA
- Haao (3-hydroxyanthranilate 3,4-dioxygenase): involved in, IBA; IEA
- Ido1 (indoleamine 2,3-dioxygenase 1): involved in, IBA
- Ido2 (indoleamine 2,3-dioxygenase 2): involved in, IBA
- Kmo (kynurenine 3-monooxygenase): involved in, IEA
- Kynu (kynureninase): involved in, IEA
- Nadsyn1 (NAD synthetase 1): involved in, ISS; IBA; IEA; ISO
- Nmnat2 (nicotinamide nucleotide adenylyltransferase 2): involved in, ISO
- Qprt (quinolinate phosphoribosyltransferase): involved in, ISO
